IRAK4 (interleukin 1 receptor associated kinase 4)
Homo sapiens, KEA3, prePPI library

Content: binding partners predicted by PrePPI

Interacting proteins (334):
CDC37, PTK2B, MAP4K1, VRK3, CDK9, DIPK2A, FES, MAST4, HDAC7, RHOA, LATS1, PRKCI, STK38, EIF4EBP1, UNC5CL, TEX14, MAP3K8, HIF1A, CDK2, STAT1, SASH1, CAMK2D, RAD23B, MLKL, PSKH1,
TRAF6, KIF11, BMP2K, BCR, TXK, CASP8, DIPK1A, ABL1, ITK, BMX, ABL2, MAPK15, STAT5A, STK11, PKN1, SMAD4, CSNK2A1, CSNK1G1, RIPK2, PAK2, STAT3, LIMK1, TRADD, H1-4, CSNK1G3,
IL1R1, DYRK1A, SYK, MARK3, CSNK2B, CAV1, KALRN, TRIB3, YES1, APC, PRKAA1, MAP3K10, BTRC, TMEM9B, FYN, PDPK1, FLNA, PDIK1L, AKT1, MAST3, SOCS5, IL2RB, DAPK2, FER, NEK5,
SLK, COQ8A, CASP1, TNFSF11, PAK1, CSNK1A1, G3BP2, MAP3K20, ITGA4, PRKX, AURKA, IFNAR1, PTK6, STAT4, ARNT, CFLAR, ECT2, SCYL2, JAK1, CDK14, PRKCD, IKBKG, CSNK2A2, CAMKK2, STAT6,
RPS6KC1, PRKCB, NEK10, H1-6, CSK, EPHB2, STAT5B, NEK6, UBD, GRK5, FGR, SQSTM1, CAMK2A, OTUD7B, NEK4, PHKG2, SMAD3, CD74, MAP3K7, PSMD10, H1-2, MAP3K21, MAPK6, IGF1R, MAST2,
STK25, TBPL1, ILK, PKN2, PKN3, IL6ST, ERBB4, GRK1, GSK3A, MATK, MKNK1, RIPK1, BAD, IRS1, RAF1, RPS6KA3, OXSR1, BLK, CARD8, NRBP1, PELI3, RIOK3, CDKL4, PRKCE, MAP3K11,
TRAF1, PTPRC, MIER1, CSNK1E, LCK, RPS6KA1, PELI1, AAK1, RB1, SRC, ZDHHC13, MAP3K14, CHEK1, PTPRN, SCYL3, MAP3K4, BMPR2, MARK2, MBP, CHUK, CASP10, LY96, SOCS1, LRRK2, EP300,
CSF2RB, MAPK14, H1-1, CX3CR1, TBCK, HIPK4, IL33R, RARA, NFKBIA, CAMKK1, PKDCC, MAPKAPK5, MAP3K19, GRB2, CSNK2A3, RELA, DUOX1, KIT, PLK2, TYK2, ABI1, TEC, TRIB1, BTK, AKIRIN2,
PRKCA, JAK2, CDK1, DAPK1, SGK3, PDPK2P, GSK3B, PYCARD, SH2B2, ROCK1, EPHA6, ERBB2, PRKCH, TLK1, STK38L, LYN, NPR1, NEK8, CEBPA, CASK, TLR4, EPHA10, STK3, PNCK, IRAK4,
MUSK, ACVR1C, CREB1, NEK9, TRAF5, PRKCQ, MAP3K5, TAB2, MAPK1, GRK2, RET, IRAK2, PRKACA, TGFBR1, IRF3, PRKACB, TAOK1, JAK3, TFG, LRRK1, BIRC2, NEK3, STK17B, PXK, RPS6KA4,
RBL2, VRK2, TAOK3, IKBKB, IRAK3, FRK, POLR3C, SGK2, PTK2, NDFIP2, IRAK1, EIF2AK2, TNFRSF1A, RIPK3, HSPA4, BCL6, STK26, IKBKE, YWHAQ, ATM, TIRAP, STK4, DDX3X, TNFRSF13B, MAPK3,
KRAS, PRKY, MAP2K4, TANK, CDK5R1, MYD88, CTNNB1, MAP3K3, MAPK4, DSTYK, CD28, FLT1, C3AR1, CDK4, MAP2K5, HDAC1, MAVS, CDK13, TICAM2, TESK2, NEK7, CIT, B2M, BCL10, CAMKV,
MAP3K2, DAPK3, ERN2, MAP4K3, TRIB2, INPP5D, H1-5, APP, FKBP1A, CDK11B, FGFR3, SP100, MAP4K5, NMI, RYK, EGFR, MAP3K1, MALT1, CARD19, MAK, HCK, DCLK2, LMTK3, PELI2, BRAF,
DCLK1, CSNK1G2, CLK4, H1-3, TBK1, ELF1, TRAF2, SNX1, RIGI
